glucose and glucose-1-phosphate degradation
Mus musculus, MouseCyc, ConsensusPathDB

Genes (7):
ENSMUSG00000116466, Gck, Pgm1, Pgm2, Pgm2l1, Pgm3, Pgm5
